GO term: MCM complex
Species: Gallus gallus
Database: Gene Ontology annotations
Description: A hexameric protein complex required for the initiation and regulation of DNA replication.
Identifier: GO:0042555
Synonyms: mini-chromosome maintenance complex
Parent terms: is a protein-containing complex
Child terms with annotated genes: MCM8-MCM9 complex (2)
Aspect: cellular component
Evidence codes: IBA biological aspect of ancestor; IEA electronic annotation; ISS sequence or structural similarity

Genes annotated directly (9):
- MCM5 (minichromosome maintenance complex component 5): part of, IEA
- MCM8 (minichromosome maintenance 8 homologous recombination repair factor): part of, IBA; IEA
- MCM4 (minichromosome maintenance complex component 4): part of, IEA; IBA
- MCM6 (minichromosome maintenance complex component 6): part of, IEA; IBA
- MCM9 (minichromosome maintenance 9 homologous recombination repair factor): part of, IBA; IEA
- MMS22L (MMS22 like, DNA repair protein): colocalizes with, IEA; ISS
- MCMBP (minichromosome maintenance complex binding protein): colocalizes with, IEA; ISS
- MCM2 (minichromosome maintenance complex component 2): part of, IEA; IBA
- MCM3 (minichromosome maintenance complex component 3): part of, IEA; IBA; ISS
